meiotic sister chromatid cohesion, centromeric (GO:0051754)
Homo sapiens, miEAA, GO Annotations indirect mature

microRNAs (70):
hsa-miR-106a-3p hsa-miR-10b-3p hsa-miR-1273h-3p hsa-miR-1323 hsa-miR-145-3p hsa-miR-186-3p hsa-miR-186-5p hsa-miR-192-5p hsa-miR-193a-3p hsa-miR-193b-3p hsa-miR-196a-5p hsa-miR-196b-5p hsa-miR-215-5p hsa-miR-22-3p hsa-miR-298 hsa-miR-30c-1-3p hsa-miR-30c-2-3p hsa-miR-3159 hsa-miR-3187-3p hsa-miR-3190-5p hsa-miR-340-5p hsa-miR-3678-3p hsa-miR-3680-3p hsa-miR-3919 hsa-miR-3941
hsa-miR-4282 hsa-miR-4302 hsa-miR-4455 hsa-miR-450a-1-3p hsa-miR-450b-3p hsa-miR-450b-5p hsa-miR-4529-5p hsa-miR-466 hsa-miR-4672 hsa-miR-4713-3p hsa-miR-4714-3p hsa-miR-4735-5p hsa-miR-4756-3p hsa-miR-4790-3p hsa-miR-497-3p hsa-miR-503-3p hsa-miR-507 hsa-miR-539-5p hsa-miR-548aa hsa-miR-548ap-3p hsa-miR-548o-3p hsa-miR-548t-3p hsa-miR-551b-5p hsa-miR-557 hsa-miR-5680
hsa-miR-574-5p hsa-miR-595 hsa-miR-638 hsa-miR-644a hsa-miR-653-3p hsa-miR-670-3p hsa-miR-6717-5p hsa-miR-6731-5p hsa-miR-6768-5p hsa-miR-6788-5p hsa-miR-6847-3p hsa-miR-6861-5p hsa-miR-6867-5p hsa-miR-6871-5p hsa-miR-6878-5p hsa-miR-769-3p hsa-miR-8053 hsa-miR-8085 hsa-miR-873-5p hsa-miR-885-5p
